Phenotype: abnormal spindle pole body orientation during mitotic telophase
Species: Schizosaccharomyces pombe
Database: PomBase single-locus phenotype annotations
Description: A physical cellular phenotype observed in the vegetative growth phase of the life cycle in which the spindle pole bodies (SPBs) of daughter nuclei are misoriented during mitotic telophase. Normally, SPBs face the cell tips at the end of anaphase when the spindle disassembles, but as microtubules are nucleated from SPBs and telophase nuclear positioning proceeds, the SPBs tend to face the cell equator.
Identifier: FYPO:0009108
Synonyms: abnormal spindle pole body angle during mitotic telophase; abnormal spindle pole body positioning within the nucleus during mitotic telophase
Parent terms: is a cellular physical quality phenotype

Genes whose perturbation gives this phenotype (1):
- mto1 (gamma tubulin complex linker Mto1): mto1(1-1085) (partial_amino_acid_deletion, Not assayed or wild type, microscopy) PMID:37099380; mto1delta (deletion, microscopy) PMID:37099380
